positive regulation of dopamine secretion (GO:0033603)
Rattus norvegicus, miEAA, GO Annotations indirect mature

microRNAs (1):
rno-miR-9a-5p
